# TG(14:0/20:3n6/22:0)

Organism: Homo sapiens
Source: Harmonizome dataset HMDB Metabolites of Enzymes
Set type: metabolite
Association: protein-metabolite associations by manual literature curation
Measurement: association by literature curation

Genes (34):
- APOA1 (apolipoprotein A1)
- APOA4 (apolipoprotein A4)
- APOA5 (apolipoprotein A5)
- APOB (apolipoprotein B)
- APOC3 (apolipoprotein C3)
- APOE (apolipoprotein E)
- CD36 (CD36 molecule (CD36 blood group))
- CEL (carboxyl ester lipase)
- CES1 (carboxylesterase 1)
- CETP (cholesteryl ester transfer protein)
- CPT1A (carnitine palmitoyltransferase 1A)
- CPT1B (carnitine palmitoyltransferase 1B)
- CPT2 (carnitine palmitoyltransferase 2)
- DGAT1 (diacylglycerol O-acyltransferase 1)
- DGAT2 (diacylglycerol O-acyltransferase 2)
- LIPA (lipase A, lysosomal acid type)
- LIPC (lipase C, hepatic type)
- LIPE (lipase E, hormone sensitive type)
- LIPF (lipase F, gastric type)
- LIPG (lipase G, endothelial type)
- LPL (lipoprotein lipase)
- MGLL (monoglyceride lipase)
- MOGAT1 (monoacylglycerol O-acyltransferase 1)
- MOGAT2 (monoacylglycerol O-acyltransferase 2)
- MOGAT3 (monoacylglycerol O-acyltransferase 3)
- MTTP (microsomal triglyceride transfer protein)
- P4HB (prolyl 4-hydroxylase subunit beta)
- PLB1 (phospholipase B1)
- PNLIP (pancreatic lipase)
- PNLIPRP1 (pancreatic lipase related protein 1)
- PNLIPRP2 (pancreatic lipase related protein 2 (gene/pseudogene))
- PNPLA3 (patatin like domain 3, 1-acylglycerol-3-phosphate O-acyltransferase)
- PNPLA4 (patatin like domain 4, phospholipase and triacylglycerol lipase)
- SLC27A1 (solute carrier family 27 member 1)

Link: http://www.hmdb.ca/metabolites/HMDB42606
